Set: quinone
Species: Homo sapiens
Database: Harmonizome dataset GeneRIF Biological Term Annotations
Description: Compounds having a fully conjugated cyclic dione structure, such as that of benzoquinones, derived from aromatic compounds by conversion of an even number of -CH= groups into -C(=O)- groups with any necessary rearrangement of double bonds (polycyclic and heterocyclic analogues are included). (Chemical Entities of Biological Interest Ontology, CHEBI_36141)
Set type: biological term
Association: gene-biological term associations from literature-supported statements describing functions of genes
Measurement: association by literature curation

Genes (14):
CCND1, CDKN2A, CRYZ, DCT, GSTP1, HMOX1, ING1, MDM2, MGMT, NFE2L2, NQO1, NQO2, TOP2B, TP53
